# nucleoside:sodium symporter activity

Organism: Candida albicans SC5314
Source: Gene Ontology annotations
Aspect: molecular function
Evidence codes: ISS sequence or structural similarity

Enables the transfer of a solute or solutes from one side of a membrane to the other according to the reaction: nucleoside(out) + Na+(out) = nucleoside(in) + Na+(in).

Genes annotated directly (1):
- CNT (Cntp): enables, ISS PMID:12760852

Identifier: GO:0005415
Parent terms: is a nucleoside transmembrane transporter activity; is a solute:sodium symporter activity
